Organism: Homo sapiens
Source: Gene Ontology annotations
Aspect: biological process
Evidence codes: IEA electronic annotation

Genes annotated directly (1):
- TUBA1A (tubulin alpha 1a): involved in, IEA

Further genes annotated to more specific terms (10):
ZMIZ1, FGFR2, OGDH, ADAT3, UQCRQ, ATP7A, PLXNA3, DISC1, SCYL2, ADAT2

GO term: pyramidal neuron differentiation
The process in which a neuroblast or one of its progeny commits to a pyramidal neuron fate, migrates from the ventricular zone to the appropriate layer in the cortex and develops into a mature neuron.
Identifier: GO:0021859
Parent terms: is a central nervous system neuron differentiation
Child terms with annotated genes: pyramidal neuron development (10)
